Organism: Canis lupus familiaris
Source: Gene Ontology annotations
Aspect: biological process
Evidence codes: IEA electronic annotation

Genes annotated directly (2):
- DGKG (diacylglycerol kinase gamma): involved in, IEA
- EDN1 (endothelin 1): involved in, IEA

GO term: negative regulation of phospholipase C/protein kinase C signal transduction
Any process that stops, prevents or reduces the frequency, rate or extent of phospholipase C/protein kinase C signal transduction.
Identifier: GO:0160195
Synonyms: negative regulation of PLC/PKC signal transduction
Parent terms: is a negative regulation of intracellular signal transduction
Regulates: negatively regulates phospholipase C/protein kinase C signal transduction
